Disease: Giant Cell Glioblastoma
Species: Homo sapiens
Database: DisGeNET, all sources
UMLS: C0334588
Class: Neoplastic Process

Score 0.3 or more (84):
- MGMT (O-6-methylguanine-DNA methyltransferase)
- EGFR (epidermal growth factor receptor)
- LZTR1 (leucine zipper like post translational regulator 1)
- SEPTIN14 (septin 14)
- TP53 (tumor protein p53)
- EGF (epidermal growth factor)
- IDH1 (isocitrate dehydrogenase (NADP(+)) 1)
- JAG1 (jagged canonical Notch ligand 1)
- APC (APC regulator of Wnt signaling pathway)
- BCHE (butyrylcholinesterase)
- BMI1 (BMI1 proto-oncogene, polycomb ring finger)
- RUNX1 (RUNX family transcription factor 1)
- RUNX3 (RUNX family transcription factor 3)
- CCNH (cyclin H)
- CD9 (CD9 molecule)
- CDK6 (cyclin dependent kinase 6)
- CHI3L1 (chitinase 3 like 1)
- CSTA (cystatin A)
- CSTB (cystatin B)
- CTNND2 (catenin delta 2)
- CTSB (cathepsin B)
- CTSK (cathepsin K)
- DUSP6 (dual specificity phosphatase 6)
- FAT1 (FAT atypical cadherin 1)
- FGFR1 (fibroblast growth factor receptor 1)
- FGFR3 (fibroblast growth factor receptor 3)
- FN1 (fibronectin 1)
- FOSL2 (FOS like 2, AP-1 transcription factor subunit)
- MTOR (mechanistic target of rapamycin kinase)
- GDNF (glial cell derived neurotrophic factor)
- GRIK2 (glutamate ionotropic receptor kainate type subunit 2)
- GSTT1 (glutathione S-transferase theta 1)
- H2AX (H2A.X variant histone)
- H3-3A (H3.3 histone A)
- HIF1A (hypoxia inducible factor 1 subunit alpha)
- HES1 (hes family bHLH transcription factor 1)
- IFNA2 (interferon alpha 2)
- IL1B (interleukin 1 beta)
- IL2 (interleukin 2)
- CXCL8 (C-X-C motif chemokine ligand 8)
- JAG2 (jagged canonical Notch ligand 2)
- MDM4 (MDM4 regulator of p53)
- MET (MET proto-oncogene, receptor tyrosine kinase)
- MMP2 (matrix metallopeptidase 2)
- MMP9 (matrix metallopeptidase 9)
- MYC (MYC proto-oncogene, bHLH transcription factor)
- NF1 (neurofibromin 1)
- NFKBIA (NFKB inhibitor alpha)
- NOTCH1 (notch receptor 1)
- NOTCH2 (notch receptor 2)
- NOTCH3 (notch receptor 3)
- PRKN (parkin RBR E3 ubiquitin protein ligase)
- PIM1 (Pim-1 proto-oncogene, serine/threonine kinase)
- PML (PML nuclear body scaffold)
- PPARG (peroxisome proliferator activated receptor gamma)
- PTK2 (protein tyrosine kinase 2)
- BRD2 (bromodomain containing 2)
- TACC1 (transforming acidic coiled-coil containing protein 1)
- TGM2 (transglutaminase 2)
- TP53BP1 (tumor protein p53 binding protein 1)
- VEGFA (vascular endothelial growth factor A)
- WT1 (WT1 transcription factor)
- H3C2 (H3 clustered histone 2)
- LTBP4 (latent transforming growth factor beta binding protein 4)
- RECK (reversion inducing cysteine rich protein with kazal motifs)
- BHLHE40 (basic helix-loop-helix family member e40)
- TNFSF10 (TNF superfamily member 10)
- PROM1 (prominin 1)
- NCOR1 (nuclear receptor corepressor 1)
- NDRG1 (N-myc downstream regulated 1)
- TACC3 (transforming acidic coiled-coil containing protein 3)
- HEY1 (hes related family bHLH transcription factor with YRPW motif 1)
- BRD4 (bromodomain containing 4)
- SUZ12 (SUZ12 polycomb repressive complex 2 subunit)
- TES (testin LIM domain protein)
- ZBTB7A (zinc finger and BTB domain containing 7A)
- POLK (DNA polymerase kappa)
- SRRT (serrate, RNA effector molecule)
- LRRC59 (leucine rich repeat containing 59)
- TRMT11 (tRNA methyltransferase 11)
- TMEM135 (transmembrane protein 135)
- MACIR (macrophage immunometabolism regulator)
- DEUP1 (deuterosome assembly protein 1)
- SLC22A10 (solute carrier family 22 member 10 (gene/pseudogene))

Score below 0.1, mostly text-mined (11):
- BRAF (B-Raf proto-oncogene, serine/threonine kinase)
- PTEN (phosphatase and tensin homolog)
- ATRX (ATRX chromatin remodeler)
- BUB1 (BUB1 mitotic checkpoint serine/threonine kinase)
- IDH2 (isocitrate dehydrogenase (NADP(+)) 2)
- POLE (DNA polymerase epsilon, catalytic subunit)
- SOD1 (superoxide dismutase 1)
- AURKB (aurora kinase B)
- OLIG2 (oligodendrocyte transcription factor 2)
- SETD2 (SET domain containing 2, histone lysine methyltransferase)
- LOC110806263
